# Absent corpus callosum cataract immunodeficiency

Organism: Homo sapiens
Source: Enrichr library Rare Diseases AutoRIF Gene Lists
Set type: genes associated with a disease
Resource: https://amp.pharm.mssm.edu/geneshot/

Genes (20):
CASP3, CD4, DDIT3, EPG5, EPM2A, MCOLN1, MTOR, NBR1, SNAP25, SNAP29, SNX14, SPG11, SQSTM1, STX17, SUN5, TECPR2, VAMP7, VAMP8, WDR45, ZFYVE26
